Organism: Homo sapiens
Source: ChEA3 tissue library, retina
Content: genes co-expressed with the factor in samples of this tissue

Co-expressed genes (300):
KRTAP4-1, AMBN, PCDHB2, OLIG3, GPR50, NIFKP8, GFY, SULT1E1, TNXA, GPC3, HOXB8, HOXC4, NEUROD6, RP11-366M4.19, CTD-2005D20.1, INSIG2, EGR1, POU3F4, OR8G3, RP11-350D17.3, LMAN1, PCDHGB6, OLIG1, GSX1, MCL1,
FGB, XCL1, AC090774.2, KB-1125A3.13, HOXB1, TRAV2, RP11-561C5.1, PFKFB4, RP11-78F17.3, RP11-83M16.4, PCDHA6, RP11-88I21.1, RP11-876N24.1, PCDHA12, EIF2AK3, IFT57, PCDHB16, DDIT3, EIF3IP1, RP11-580J4.1, BTG2, CYP26A1, FGG, TRBV2, CTC-338M12.13,
APOA4, COL3A1, IFNL2, SPTY2D1, RP4-595K12.2, UBE2J1, AC226119.4, ANO1, CABP7, AFP, SEC63, EPS8L3, CH17-260O16.1, ADAMDEC1, SI, DLK1, IGLJ5, RPL18P11, PCNP, SSU72L3, CFAP126, RAD1P2, PI15, YME1L1, FOXG1,
RP11-478B11.2, SOX21, RNF186, RYBP, NEDD8-MDP1, RIOK3, RNASEH1P1, EIF1, KLF10, CCDC59, TMEM38B, RGPD2, RP11-83M16.3, TCEA1, RGPD1, RP11-124G5.2, FABP1, ISX, UGT2A3, AHCYL1, THRB, DPP3P2, ERO1A, AC019178.3, RP11-622J9.1,
RP11-746M1.2, CRIP1P1, APOC3, CCKBR, CH17-140K24.5, PHOX2A, RP11-392A14.9, AGR3, TXNP4, CDKN2AIP, CLCA1, BMS1P10, FAM162A, KSR1, NMD3, DNAJC25, RP11-307E17.11, RP11-344E13.1, FGF4, SPTSSA, SNX2, TBX10, ABITRAM, EIF1B, FOXA2,
GADD45A, CACNG6, CHRNA5, PLA2G12A, OLFM4, VXN, CLDN6, AL109927.1, DNAJB3P, INS, UVRAG, SSTR2, PPP1R17, RP11-540B6.3, DEFB104A, BMS1P3, TAF7, CFAP144, CCDC183, DRC1, NXPH4, BNIP3P19, UGT2B17, UCMA, TRPC5,
ZNF816-ZNF321P, RP11-697E2.6, CTD-2161E19.1, UFM1, CWC25, SRF, CNN2P3, ODAD4, RP13-585F24.1, NPFFR2, ZRSR2, PLIN2, MAGEA2B, GOLGA5, RP11-729L2.2, TMEM31, AC015688.3, BMS1P13, ISOC1, NPIPA2, MCC, HOXB9, GALP, CSAG3, AC009286.1,
SCP2D1, IGFBPL1, SERAC1, RP11-747H12.7, PAQR6, MROH4P, GUCY2EP, RPS27P27, MAGEA2, ZNF204P, P4HA1, STRADB, CHMP1B, CLIP4, OR4G3P, CSAG2, CFAP96, ARL2-SNX15, HMGN5, HOXA1, DMRT3, APOBEC1, SLC30A1, SMNDC1, COG3,
BMPR1B, AC007967.3, MAGEA7P, RP4-801G22.2, NAMPTP3, MIS12, ENPEP, ARMCX3, BCRP9, URAD, GDPD1, OR8A3P, ARC, COX6CP6, CTD-2206N4.1, AF196972.4, DBX1, SYF2, RNMT, COPS2, TRAK2, PPP1R15B, CSN1S1, CYP51A1P1, GUCA2A,
SINHCAFP2, FAM47E-STBD1, BACE1, UNC5CL, GLRA4, OR6E1P, CANX, MEP1A, ADAM17, IGF2, DPP10, PRKAB2, UBE2V2, BLOC1S2, RP11-834C11.12, ARCN1, THBS2, RP13-88F20.1, CPT1B, MT-ND2, DDB2, POM121L9P, KCNH6, CSAG4, RPL39P5,
SYCP2L, PPP6C, E2F6P4, CCPG1, NUS1, IGKV2OR2-7, IGKV2OR2-7D, UVSSA, S100A7, CLRN3, RPS16P9, AC000041.8, GOLM2, BRMS1L, SUSD2, RP5-875O13.7, GNG8, HERPUD1, RPS27P1, ARRDC4, OTC, NPS, RP4-734P14.4, SCP2, HSP90AB1,
SENP2, GFPT1, ELAPOR2, PRKCG, SPIRE1, ADRA2B, KHDC3L, MUC13, SIRT1, GDF3, CWC27, ARFGAP3, RP1-138B7.6, HSPE1-MOB4, NTF3, CIRSR, BLOC1S5-TXNDC5, RPL23AP97, KIF12, FNIP2, RP11-640I15.2, AC018641.7, AEBP2, GTF2H2B, TBC1D15

Transcription factor: EGR2 (early growth response 2)
